Disease: Charcot-Marie-Tooth disease type 4J
Species: Xenopus tropicalis
Database: Alliance of Genome Resources disease annotations
Description: A Charcot-Marie-Tooth disease type 4 that has material basis in compound heterozygous mutations in the FIG4 gene on chromosome 6q21.
Identifier: DOID:0110184
Synonyms: autosomal recessive Charcot-Marie-Tooth disease type 4J; Charcot-Marie-Tooth disease, demyelinating, type 4J; CMT4J
Parent terms: is a Charcot-Marie-Tooth disease type 4; is a autosomal recessive disease
Evidence codes: IEA electronic annotation

Associated genes (1):
- fig4 (FIG4 phosphoinositide 5-phosphatase): implicated via orthology, IEA based on FIG4 (Dme), FIG4 (Hsa), FIG4 (Sce), Fig4 (Mmu)
